# PCDHA1

Organism: Homo sapiens
Source: Harmonizome dataset Pathway Commons Protein-Protein Interactions
Set type: interacting protein
Association: protein-protein associations from low-throughput or high-throughput protein-protein interaction data
Measurement: association by data aggregation

protocadherin alpha 1. This gene is a member of the protocadherin alpha gene cluster, one of three related gene clusters tandemly linked on chromosome five that demonstrate an unusual genomic organization similar to that of B-cell and T-cell receptor gene clusters. The alpha gene cluster is composed of 15 cadherin superfamily genes related to the mouse CNR genes and consists of 13 highly similar and 2 more distantly related coding sequences. The tandem array of 15 N-terminal exons, or variable exons, are followed by downstream C-terminal exons, or constant exons, which are shared by all genes in the cluster. The large, uninterrupted N-terminal exons each encode six cadherin ectodomains while the C-terminal exons encode the cytoplasmic domain. These neural cadherin-like cell adhesion proteins are integral plasma membrane proteins that most likely play a critical role in the establishment and function of specific cell-cell connections in the brain. Alternative splicing has been observed and additional variants have been suggested but their full-length nature has yet to be determined. [provided by RefSeq, Jul 2008] (NCBI Entrez Gene Database, 56147)

Genes (14):
CSNK2B, FER, FYN, EGFR, CTNND2, CSNK2A2, PTPN1, ERBB2, ERBB3, CRK, CTNND1, SRC, ERBB4, CSNK2A1

Link: http://www.ncbi.nlm.nih.gov/gene/56147
